Organism: Homo sapiens
Source: Probes & Drugs

Targets (16):
- CYP1A2 (cytochrome P450 family 1 subfamily A member 2): biochemical pActivity 4.5
- CYP2C19 (cytochrome P450 family 2 subfamily C member 19): biochemical pActivity 5.9
- CYP2C9 (cytochrome P450 family 2 subfamily C member 9): biochemical pActivity 5.1
- CYP2D6 (cytochrome P450 family 2 subfamily D member 6 (gene/pseudogene)): biochemical pActivity 4.9
- DRD1 (dopamine receptor D1): biochemical pActivity 8.18
- DRD2 (dopamine receptor D2): antagonist; biochemical pActivity 8.0; cellular pActivity 7.77
- DRD3 (dopamine receptor D3): biochemical pActivity 8.18
- DRD4 (dopamine receptor D4): biochemical pActivity 8.18
- DRD5 (dopamine receptor D5): biochemical pActivity 8.18
- FBXO3 (F-box protein 3): biochemical pActivity 4.35
- HSD17B10 (hydroxysteroid 17-beta dehydrogenase 10): biochemical pActivity 4.4
- HTR1A (5-hydroxytryptamine receptor 1A): antagonist; biochemical pActivity 5.2
- INSR (insulin receptor): stimulator
- KDM4E (lysine demethylase 4E): biochemical pActivity 4.5
- KMT2A (lysine methyltransferase 2A): biochemical pActivity 4.45
- LEF: biochemical pActivity 4.5

Compound: RACLOPRIDE
